Organism: Drosophila melanogaster
Source: Alliance of Genome Resources disease annotations
Evidence codes: IEA electronic annotation

Associated genes (1):
- ema (endosomal maturation defective): implicated via orthology, IEA based on CLEC16A (Hsa)

Disease: Addison's disease
An adrenal cortical hypofunction that is characterized by insufficient steroid hormone production by the adrenal glands.
Identifier: DOID:13774
Synonyms: Addison disease; Addison disease, chronic adrenal insufficiency; Addisons disease; adrenal aplasia; adrenal hypoplasia; familial hypoadrenocorticism
Parent terms: is a adrenal cortical hypofunction; is a autoimmune disease; is a Adrenal Insufficiency
